Organism: Homo sapiens
Source: Enrichr library Rummagene kinases
Set type: gene sets mined from supplementary tables of open-access papers
Resource: https://rummagene.com/

Genes (223):
ABCC3, ABCG1, ABLIM3, ADA, ADAM28, ADAM9, ADARB1, ADCY4, ADGRE2, ADGRE5, ARHGAP9, ARMC2, ASPN, ATF5, ATP2B1, ATP8B4, B3GNT2, BASP1, BATF, BCL3, BHLHE40, BRCA2, CBFA2T3, CCL2, CCR1,
CD14, CD200R1, CD200R1L, CD209, CD38, CD44, CDCP1, CHST15, CIITA, CLEC4G, CLEC7A, CMIP, CNN3, COL19A1, COL3A1, COL4A2, COL5A1, COL6A3, COLEC12, CR1, CR1L, CREM, CTSA, CTSB, CTSC,
CTSL, CTSV, CTSZ, CYTH4, DAB2, DENND2A, DMXL2, DNMT3A, DOCK10, DOK2, DOK3, DTNB, DYSF, EEPD1, EHBP1L1, EHD1, EMILIN2, ENG, ENPP2, EPAS1, EPB41L3, EPHB2, EXT1, FAM107B, FAM20A,
FCGBP, FCGR3A, FCGR3B, FGF13, FLOT1, FN1, FOSL2, FPR1, FPR2, FPR3, FSIP1, FYB1, GALM, GLIPR2, GNA15, GPC6, GPRIN3, GRAMD4, HAVCR2, HEATR3, HEG1, HIF1A, HIVEP1, HIVEP3, HMOX1,
HS3ST2, ICAM1, IER3, IGFBP4, IGSF6, IL10, IL21R, IL4R, IL7, ITGAX, JAK3, KIFC3, KITLG, LDB2, LFNG, LGMN, LILRA1, LILRA2, LILRA3, LILRA4, LILRA6, LILRB1, LILRB2, LILRB5, LIMK2,
LITAF, LMTK1, LPAR5, LPAR6, LPCAT1, LRP1, LST1, LY96, MARCHF2, MARCKS, MARCO, MCC, MGAT4A, MILR1, MKNK1, MPP1, MRC2, MSR1, MX1, MX2, MXD1, MYO1F, MYO1G, NABP1, NADK,
NAIP, NAMPT, NEURL2, NFAM1, NHS, NLRP12, NOD2, NOTCH1, NRP2, OTOA, PCED1B, PDE9A, PIM1, PLAU, PLAUR, PLD2, PLSCR1, PLTP, POSTN, PPARD, PRKCA, PSAP, PSTPIP1, PTPN2, PTPRE,
RASGRP3, RASSF2, RELB, RELT, RGS2, RHOU, RNF150, RUBCNL, SACK1H, SCIMP, SEL1L3, SEMA4A, SH3RF3, SHISA5, SLC16A10, SLC2A14, SLC2A3, SLC38A12, SLC45A4, SLC9A9, SMIM35, SMPDL3A, SNX6, SOCS3, SPTBN5,
SRGAP3, ST18, ST3GAL1, STK32B, SV2B, TFRC, TGFBI, THBS1, TMC6, TMC8, TMEM163, TMEM94, TNC, TPM4, TPRG1, TTYH3, TYMP, UNC5B, USP36, VAV1, VCAN, ZFP36L1, ZNF710

Gene set: PMC9528698-NIHMS1835045-supplement-Supp Table 45 14.Xlsx-Control TTN-Gene TTN
Study: PMC9528698
